Organism: Homo sapiens
Source: Alliance of Genome Resources disease annotations
Evidence codes: IAGP association of genotype and phenotype; IDA direct assay; IEA electronic annotation; IEP expression pattern

Associated genes (15):
- ACTL6A (actin like 6A): marker via orthology, IEA based on Actl6a (Rno)
- ACTL6B (actin like 6B): marker via orthology, IEA based on Actl6b (Rno)
- MTRR (5-methyltetrahydrofolate-homocysteine methyltransferase reductase): implicated, IAGP PMID:12375236; IAGP PMID:12590188
- RUNX1 (RUNX family transcription factor 1): implicated via orthology, IEA based on Runx1 (Rno)
- FKBP8 (FKBP prolyl isomerase 8): implicated via orthology, IEA based on Fkbp8 (Mmu)
- PTCH1 (patched 1): marker, IEP PMID:26446020
- RNF2 (ring finger protein 2): marker via orthology, IEA based on Rnf2 (Rno)
- MTHFR (methylenetetrahydrofolate reductase): implicated, IAGP PMID:10791559; IAGP PMID:12797455
- SUZ12 (SUZ12 polycomb repressive complex 2 subunit): marker via orthology, IEA based on Suz12 (Rno)
- ZIC3 (Zic family zinc finger 3): implicated via orthology, IEA based on zic3 (Dre)
- GLI1 (GLI family zinc finger 1): marker, IEP PMID:26446020
- MTR (5-methyltetrahydrofolate-homocysteine methyltransferase): implicated, IAGP PMID:12375236
- APEX1 (apurinic/apyrimidinic endodeoxyribonuclease 1): implicated, IAGP PMID:15887293
- GLI2 (GLI family zinc finger 2): implicated, IDA PMID:26446020
- MTHFD1 (methylenetetrahydrofolate dehydrogenase, cyclohydrolase and formyltetrahydrofolate synthetase 1): implicated, IAGP PMID:9611072

Shown not to apply (1):
- MTHFR : not implicated, IAGP PMID:15022402

Further genes annotated to more specific terms (5):
- VANGL1 (VANGL planar cell polarity protein 1)
- SLC2A1 (solute carrier family 2 member 1)
- TMEM67 (transmembrane protein 67)
- NOTCH3 (notch receptor 3)
- ZBTB16 (zinc finger and BTB domain containing 16)

Disease: spina bifida
A neural tube defect that is characterized by incomplete closing of the spine and membranes around the spinal cord during early development.
Identifier: DOID:0080016
Synonyms: cleft spine; open spine; rachischises; rachischisis; schistorrhachis; Spina Bifidas
Parent terms: is a neural tube defect
Child terms with annotated genes: myelomeningocele (1); meningocele (4)
